Organism: Homo sapiens
Source: Rat Genome Database disease ontology annotations
Evidence codes: IAGP association of genotype and phenotype

Genes annotated directly (1):
- BLTP1 (bridge-like lipid transfer protein family member 1): IAGP from ClinVar; IAGP from OMIM; IAGP from ClinVar PMID:25558065; 4 more

Disease: Alkuraya-Kucinskas syndrome
A syndrome characterized by arthrogryposis, cerebral parenchymal underdevelopment, clubfoot, and global developmental delay with severe cases being incompatible with life that has material basis in homozygous or compound heterozygous mutation in the KIAA1109 gene on chromosome 4q27.
Identifier: DOID:0111555
Synonyms: ALKKUCS
Parent terms: is a autosomal recessive disease; is a syndrome; is a Neurodevelopmental Disorders
